# 3-hydroxyisobutyryl-CoA hydrolase activity

Organism: Xenopus laevis
Source: Gene Ontology annotations
Aspect: molecular function
Evidence codes: IEA electronic annotation

Catalysis of the reaction: 3-hydroxy-2-methylpropanoyl-CoA + H2O = CoA + 3-hydroxy-2-methylpropanoate.

Genes annotated directly (1):
- hibch.L (3-hydroxyisobutyryl-CoA hydrolase L homeolog): enables, IEA

Identifier: GO:0003860
Parent terms: is a short-chain fatty acyl-CoA hydrolase activity
